# ZC3HAV1

Organism: Homo sapiens
Source: Enrichr library huMAP
Set type: proteins that physically interact with the named protein or belong to its complex
Resource: http://proteincomplexes.org/

Genes (27):
C1orf35, DDX21, DDX24, DDX27, DHX30, DKC1, EBNA1BP2, FTSJ3, FYTTD1, GNL3, GZF1, LYAR, MYBBP1A, NOP16, NOP53, NSA2, PES1, RBM28, REXO4, RPF2, RPL26L1, RPS5, RRP9, RRS1, STAU2,
TENT4B, ZNF771
